# regulation of phosphorylation (GO:0042325)

Organism: Drosophila melanogaster
Source: FlyEnrichr library GO Biological Process 2018
Set type: genes annotated to a Gene Ontology biological process

Genes (22):
- Ankle2 (Ankle2)
- COX7A (Cytochrome c oxidase subunit 7A)
- COX7AL (Cytochrome c oxidase subunit 7A-like)
- COX7AL2 (Cytochrome c oxidase subunit 7A-like 2)
- CycE (Cyclin E)
- Dad (Daughters against dpp)
- Dg (Dystroglycan)
- edl (ETS-domain lacking)
- Egfr (Epidermal growth factor receptor)
- gig (gigas)
- halo (halo)
- Lrpprc2 (Leucine-rich pentatricopeptide repeat containing 2)
- N (Notch)
- par-1 (par-1)
- per (period)
- Pli (Pellino)
- rho (rhomboid)
- rictor (rapamycin-insensitive companion of Tor)
- Rok (Rho kinase)
- Sin1 (SAPK-interacting protein 1)
- Tsc1 (Tsc1)
- Tspo (Translocator protein)
